GO term: centrosome-templated microtubule nucleation
Species: Xenopus tropicalis
Database: Gene Ontology annotations
Description: The 'de novo' formation of a microtubule, in which tubulin heterodimers form metastable oligomeric aggregates from the centrosome.
Identifier: GO:0090222
Parent terms: is a microtubule nucleation by microtubule organizing center
Aspect: biological process
Evidence codes: IBA biological aspect of ancestor; IEA electronic annotation

Genes annotated directly (2):
- cep192 (centrosomal protein 192kDa): acts upstream of or within, IEA
- nin (ninein): involved in, IBA
